# GOBP_LIPID_OXIDATION

Organism: Homo sapiens
Source: MSigDB 2026.2.Hs, GO biological process

lipid oxidation

Members (107):
APPL2, CPT2, MLYCD, PPARA, ADIPOR2, PLA2G7, ACOX2, LEP, ABCD2, ALOX12, ABCD3, ACADVL, PHYH, ADH4, ACAA1, APOD, HSD17B10, ECI2, HACL1, ADIPOQ, GCDH, CRAT, CYGB, ALOX5, ACADL,
SLC25A17, ECHDC2, IVD, HACL2, ALOX15, HADHB, ETFA, EHHADH, CROT, ALOXE3, CYP4V2, TWIST1, PEX13, ACOT8, ACAD10, ABCD1, ETFDH, TYSND1, ADIPOR1, CYP4F3, PLIN5, LONP2, ABCB11, ADH5, ACSM1,
ECHDC1, AKT1, C1QTNF9B, PEX2, KLHL25, MTLN, DGAT2, ALOX15B, ABCD4, FABP3, C1QTNF9, ACOX3, ACADS, AUH, BDH2, IRS2, PPARD, ACOX1, SCP2, SAMD1, SIRT4, PDK4, ECH1, ACADM, SOX9,
AMACR, AKT2, ACACB, HAO1, CPT1A, ALOX12B, ACAT1, DECR1, MFSD2A, ACAD11, ACAA2, HSD17B4, MCAT, ETFB, CYP4F2, IRS1, PPARGC1A, ACOXL, CPT1B, POR, PRKAG2, HADH, HADHA, ECHS1, GDF15,
CYP4B1, ETFBKMT, ECI1, SLC27A2, DECR2, ADH7, HAO2

Exact source: GO:0034440
